Organism: Homo sapiens
Source: Harmonizome dataset GO Biological Process Annotations 2023
Set type: biological process
Association: gene-biological process associations from curated gene annotations
Measurement: association by literature curation

Genes (14):
- SPTLC3 (serine palmitoyltransferase long chain base subunit 3)
- ASAH2 (N-acylsphingosine amidohydrolase 2)
- SPTLC2 (serine palmitoyltransferase long chain base subunit 2)
- SPHK1 (sphingosine kinase 1)
- ACER3 (alkaline ceramidase 3)
- SPTSSA (serine palmitoyltransferase small subunit A)
- ASAH1 (N-acylsphingosine amidohydrolase 1)
- ACER2 (alkaline ceramidase 2)
- SPTLC1 (serine palmitoyltransferase long chain base subunit 1)
- ACER1 (alkaline ceramidase 1)
- ABCA2 (ATP binding cassette subfamily A member 2)
- SPHK2 (sphingosine kinase 2)
- SPTSSB (serine palmitoyltransferase small subunit B)
- GBA1 (glucosylceramidase beta 1)

Gene set: sphingoid biosynthetic process
The chemical reactions and pathways resulting in the formation of sphingoids, any of a class of compounds comprising sphinganine and its homologues and stereoisomers, and derivatives of these compounds. (Gene Ontology, GO_0046520)
Link: http://amigo.geneontology.org/amigo/term/GO_0046520
